Organism: Homo sapiens
Source: miEAA, miRTarBase mature

microRNAs (1):
hsa-miR-335-5p

microRNA set: OR8B2
